Organism: Mus musculus (genes given as human orthologs)
Source: Harmonizome dataset MPO Gene-Phenotype Associations
Set type: phenotype
Association: gene-phenotype associations from phenotyping studies of knockout mice
Measurement: association by various assays depending on phenotype

Genes (180):
ACHE ACTA1 AFF3 AHCYL1 ANKH APP AR ARCN1 ARID4A ASCC3 B9D1 BABAM2 BACE1 BBS4 BBS5 BLOC1S1 CACNA1A CACNA1S CASP12 CAV1 CBX5 CD200 CD55 CD86 CDH23
CDKAL1 CELSR1 CHD7 CHRNE CLDN11 CLK1 CNTF COL12A1 COL4A1 COMP COX4I2 CPE CRYAB CTF1 CYB561 DAG1 DARS2 DCX DLG4 DMD DNAJC5 DNASE1L2 DRC5 DTNA DYNC1H1
DYNC1LI1 ELFN1 ELK4 ELMO1 ELMOD1 EN2 ENPP1 EPB41L5 EPHA4 EPM2A EYA3 FABP3 FAM117B FBN2 FBXO11 FBXO47 FGD4 FGF10 FGF14 FLOT2 FMR1 FOXB1 FOXP2 FXR1 GAA
GAMT GARS1 GNAS GRIA2 GRIA4 GTF2IRD1 H3-3A HMGN3 HSP90AA1 HTR2C IFT20 IGHMBP2 IREB2 ITGB5 KCNA2 KCTD10 KDM8 KIAA1549L L1CAM LARGE1 LDLR LMNA LPIN1 LTN1 MAPK8IP2
MBNL3 MCF2L MCU MECOM MECP2 METTL24 MGAT2 MIB2 MTA1 MTM1 MUSK MYBPC3 MYH1 MYH4 MYO6 MYO7A NIPSNAP1 NKX1-1 NMNAT1 NPC1 NRCAM NRDC NSUN2 ORC4 PACS2
PARK7 PITX3 PLA2G6 PMP22 POMK PPARGC1A PSEN1 PSIP1 PTCH1 PTPRR RBFOX3 RHOBTB3 RND3 RNF7 RORA RPRD1B RYR1 SACK1G SCYL1 SELENOP SEPTIN8 SHANK3 SLC18A3 SLC20A2 SLC25A38
SLC26A4 SLC38A10 SMN1 SMS SRSF4 STIM2 SURF1 SYT7 SYTL1 TARDBP THRB TIMM23 TNC TNFRSF1B TPCN2 TRDN TRIM32 TRMT1L TRPC3 UBE3B UCHL1 USH1C VCP VEGFA VPS54
WDR37 XBP1 YIPF1 ZMPSTE24 ZNF175

Gene set: abnormal grip strength
altered ability to grasp and hold objects, often measured as time spent hanging from an object or wire (Mammalian Phenotype Ontology, MP_0001515)
Link: http://www.informatics.jax.org/searches/Phat.cgi?id=MP:0001515
